Disease: bile acid malabsorption, primary, 1
Species: Homo sapiens
Database: GenCC gene-disease validity submissions
Identifier: MONDO:0013214

Genes (1):
- SLC10A2 (solute carrier family 10 member 2): limited (autosomal recessive, Ambry Genetics); limited (unknown, Labcorp Genetics (formerly Invitae)) PMID:9109432 PMID:11742882; limited (autosomal recessive, PanelApp Australia) PMID:9109432
